# nuclear heterochromatin (GO:0005720)

Organism: Drosophila melanogaster
Source: FlyEnrichr library GO Cellular Component 2018
Set type: genes annotated to a Gene Ontology cellular component

Genes (15):
Atf-2, Cap-G, E(Pc), Hmt4-20, HP4, MED17, MED26, Pc, Psc, Rif1, Su(var)2-HP2, Su(var)205, Su(z)2, SuUR, z
